Organism: Bos taurus
Source: Gene Ontology annotations
Aspect: biological process
Evidence codes: IEA electronic annotation

Genes annotated directly (3):
- THTPA (thiamine triphosphatase): involved in, IEA
- TPK1 (thiamin pyrophosphokinase 1): involved in, IEA
- SLC25A19 (solute carrier family 25 member 19): involved in, IEA

Further genes annotated to more specific terms (3):
ACP3, SLC19A2, SLC19A3

GO term: thiamine-containing compound metabolic process
The chemical reactions and pathways involving thiamine (vitamin B1), and compounds derived from it.
Identifier: GO:0042723
Synonyms: thiamin and derivative metabolic process; thiamin and derivative metabolism; thiamin-containing compound metabolic process; thiamine and derivative metabolic process; thiamine and derivative metabolism; thiamine-containing compound metabolism
Parent terms: is a sulfur compound metabolic process; is a pyrimidine-containing compound metabolic process
Child terms with annotated genes: thiamine metabolic process (3); thiamine diphosphate metabolic process (5); thiamine-containing compound biosynthetic process (4)
